Set: PROPOXYCAINE HYDROCHLORIDE
Species: Homo sapiens
Database: Harmonizome dataset DGIdb Drug Targets 2026
Link: https://dgidb.org/results?searchType=drug&searchTerms=PROPOXYCAINE HYDROCHLORIDE
Set type: drug
Association: protein-drug associations by data aggregation and curation
Measurement: association by data aggregation

Genes (10):
SCN7A, SCN11A, SCN3A, SCN4A, SCN2A, SCN8A, SCN1A, SCN10A, SCN9A, SCN5A
